increased allantois apoptosis
Mus musculus, Mouse Genome Informatics, Mammalian Phenotype annotations of single-gene genotypes

increase in the number of cells of the allantois undergoing programmed cell death

Identifier: MP:0003891
Parent terms: is a abnormal extraembryonic tissue physiology; is a increased apoptosis

Genes whose perturbation gives this phenotype (6):
- Daxx (Fas death domain-associated protein): Daxx<tm1Led>/Daxx<tm1Led> PMID:10444590
- Ddx11 (DEAD/H box helicase 11): Ddx11<tm1Jiml>/Ddx11<tm1Jiml> PMID:17611414
- G6pdx (glucose-6-phosphate dehydrogenase X-linked): G6pdx<tm1Luz>/Y PMID:12169625; G6pdx<tm1Luz>/G6pdx<+> PMID:12169625
- Pagr1a (PAXIP1 associated glutamate rich protein 1A): Pagr1a<tm1Kaig>/Pagr1a<tm1Kaig> PMID:24633704
- Tbx4 (T-box 4): Tbx4<tm1Pa>/Tbx4<tm1Pa> PMID:12736212; Tbx4<tm1.1Pa>/Tbx4<tm1.1Pa> PMID:12736212
- Tjp1 (tight junction protein 1): Tjp1<tm1Sats>/Tjp1<tm1Sats> PMID:18353970
